Gene list: nucleus localization (GO:0051647)
Species: Caenorhabditis elegans
Database: WormEnrichr library GO Biological Process 2018
Set type: genes annotated to a Gene Ontology biological process

Genes (13):
- amph-1 (Amphiphysin)
- unc-84 (Nuclear migration and anchoring protein unc-84)
- spe-10 (Palmitoyltransferase spe-10)
- lis-1 (Lissencephaly-1 homolog)
- spas-1 (Spastin homolog)
- dnc-4 (Dynactin subunit 4)
- anc-1 (Calponin-homology (CH) domain-containing protein;KASH domain-containing protein;Nuclear anchorage protein 1)
- dnc-2 (putative dynactin subunit 2)
- clip-1 (CAP-Gly domain-containing linker protein 1 homolog)
- unc-83 (KASH domain-containing protein;Nuclear migration protein unc-83)
- nud-2 (Protein nud-2)
- dnc-1 (Dynactin subunit 1;Dynein associated protein domain-containing protein)
- zyg-12 (Zygote defective protein 12)
